Organism: Macaca mulatta
Source: Gene Ontology annotations
Aspect: cellular component
Evidence codes: IBA biological aspect of ancestor; IEA electronic annotation

Genes annotated directly (4):
- UBXN10 (UBX domain protein 10): colocalizes with, IEA
- IFT22 (intraflagellar transport 22): part of, IEA
- IFT88 (intraflagellar transport 88): part of, IEA
- IFT20 (intraflagellar transport 20): part of, IEA

Genes annotated directly: part of, IBA; IEA (6):
F7FQT4 IFT172 IFT38 IFT52 IFT56 IFT70A

Genes annotated directly: part of, IEA; IBA (8):
- IFT25 (intraflagellar transport 25)
- IFT27 (intraflagellar transport 27)
- IFT46 (intraflagellar transport 46)
- IFT54 (intraflagellar transport 54)
- IFT57 (intraflagellar transport 57)
- IFT74 (intraflagellar transport 74)
- IFT80 (intraflagellar transport 80)
- IFT81 (intraflagellar transport 81)

Shown not to apply (1):
- TRIM59 (tripartite motif containing 59): part of, IBA

GO term: intraciliary transport particle B
The larger subcomplex of the intraciliary transport particle; characterized complexes have molecular weights around 550 kDa.
Identifier: GO:0030992
Synonyms: intraflagellar transport complex B; intraflagellar transport particle B
Parent terms: is a protein-containing complex; part of intraciliary transport particle
